Organism: Homo sapiens
Source: ChEA3, ARCHS4 co-expression library
Content: the 300 genes whose expression follows the factor's most closely across public RNA-seq samples

Co-expressed genes (300):
ZBTB8B, CA5A, ZNF793, FAM221A, TSLIG3C, TCF23, ZNF713, HCAR1, ZNF716, ZNF554, ZNF556, ZNF774, KCNG4, MORN3, ZNF506, ZBTB8A, HERC2P8, HERC2P5, AP4S1, OR7D2, ZNF891, SLC35E3, RPS6KA5, ZNF850, NMNAT1,
C5AR2, LRRC57, NPFFR1, ACBD7, MCF2L2, GTF2IRD2, PKD1L2, TRIM73, ZNF665, MPV17L, KIR3DX1, SLC26A8, MOGAT3, TLCD2, CATSPERG, SLC9A4, GEMIN6, ZNF8, OLA1P3, NUGGC, ZNF382, ADGRD2, ZNF383, TMEM266, ZNF674,
PSPN, IZUMO2, IHO1, HELB, CCDC122, RHBG, SH2D3A, PDE4C, OPA3, ZNF785, TMEM105, ZNF829, BCAS4, SLC25A16, ZNF835, PCDHA4, ZNF70, PRR19, HNRNPA1P54, TERB1, ZNF431, RBM22P2, ZNF320, XKR9, ZNF844,
TMEM192, MRPS17P1, WTIP, SPIRE2, PCDHB1, ATP1A4, ORC4, SLC36A2, RNFT2, GABPB2, LINC02210, DAND5, ZNF445, AGO3, IDO2, OPHN1, ZKSCAN3, CNKSR3, CYP27C1, ASPA, FAM227A, CLK1, RILPL1, KIF6, CNR2,
LYPD5, BNIP3P28, TCEANC2, ACOT11, RDH13, MTFMT, PGBD4, OLA1P2, KCTD19, P2RX5-TAX1BP3, ZNF726, TMEM213, CEACAM22P, FBXO48, WFDC1, ZFP14, ZNF99, PLA2G4C, SLC52A1, SLC60A2, CA5B, TSPAN10, CCNB3P1, TRIM72, CABP4,
GLB1L3, LASP1NB, PPP5D1P, METTL21A, PCDHGA6, LRRC36, ELOCP33, ZBTB3, SPACA6, PDCD6IPP2, ZNF26, RASGRP3, IZUMO1, USHBP1, CRPPA, STMND1, FBXL20, HYKK, BNIP3P37, NEK5, ZNF675, FAM177A1, IRGQ, TMEM212, ZNF626,
ZNF396, ADAMTSL3, DDX50P1, LRRC74B, ZNF843, SLC27A5, CYP3A43, CLN3, GTF2IP7, COL28A1, MAPKAPK5, CYSLTR1, KCNJ5, DAPK2, SLC14A2, LHFPL5, PCDHGA8, ZNF568, NICN1, AMD1P4, ZNF101, SPATA6L, FOXL2NB, ZNF264, ZNF490,
TMEM78, MGAT4C, CFAP92, GRAMD4P3, DISP2, F2RL3, HTN1, ZNF562, CFAP69, XPNPEP3, NSRP1, PXMP4, ABHD1, PDZD7, HINFP, TMC2, ZNF587, PLEKHD1, SPRYD4, SZRD1, GSDMA, AP1M1, CRX, MTO1, GK5,
DMC1, FAM153CP, WDPCP, DRAXIN, CCDC30, TOGARAM2, MARVELD3, U2AF2, METTL2B, POLN, PCBD2, SACK1F, ZNF90, OPRD1, FAM228B, RNF222, FAAP24, BCL2L14, ASB18, LETM2, DZANK1, EFCAB11, SFXN2, IPO5P1, ZNF814,
SPINK9, MAP3K15, MTND4P30, PAAF1, CFAP74, PTGES3L, ZNF385C, TFAP4, HAP1, E2F3P2, CCDC150, AS3MT, EFCAB12, SEPTIN14, RPS6P20, GOSR1, ZNF90P3, ZDHHC24, DHODH, INTU, GANAB, ZNF969P, PCDHA9, CLN5, SLFN12L,
PEX26, UPF1, MAS1, USP8, TRAPPC2, CFAP221, XKR4, EYS, ZBTB25, PROSER3, ABCA9, OR7E94P, MDS2, TMEM236, GFOD2, SCLY, MANSC1, TAF8, DMAC2L, LRRD1, KCNJ14, CARD14, SLC51A, STPG1, MED15P9,
ZNF37BP, SPC25, MKRN9P, SHISA9, NOS2P3, FADS6, NANOG, ODF2L, ZNF557, ZNF766, CCL16, HDGF, DCDC1, RER1, CYB5R5, AP5S1, ABCC9, LRTOMT, LRRC59, ZNF483, CHRNB4, CATSPER2, ORC6, FUT2, KCNV1

Transcription factor: ZNF329 (zinc finger protein 329)
